Disease: Wolfram-like syndrome
Species: Homo sapiens
Database: Orphanet rare diseases and associated genes
Description: Wolfram-like syndrome is a rare endocrine disease characterized by the triad of adult-onset diabetes mellitus, progressive hearing loss (usually presenting in the first decade of life and principally of low to moderate frequencies), and/or juvenile-onset optic atrophy. Psychiatric (i.e. anxiety, depression, hallucinations) and sleep disorders, the only neurologic abnormalities observed in this disease, have been reported in rare cases. Unlike Wolfram syndrome, patients with Wolfram-like syndrome do not report endocrine or cardiac findings.
Identifier: ORPHA:411590
Parent terms: is a Rare syndromic genetic deafness; is a Syndromic hereditary optic neuropathy; is a Rare genetic diabetes mellitus; is a Rare diabetes mellitus type 1

Associated genes (1):
- WFS1 (wolframin ER transmembrane glycoprotein): disease-causing germline mutation(s), PMID:20069065 PMID:20301750
